Organism: Homo sapiens
Source: Harmonizome dataset DrugBank Drug Targets
Set type: drug
Association: protein-drug associations by manual literature curation
Measurement: association by literature curation

Genes (2):
- KCNK3 (potassium two pore domain channel subfamily K member 3)
- KCNK9 (potassium two pore domain channel subfamily K member 9)

Gene list: Doxapram
A member of the class of pyrrolidin-2-ones that is N-ethylpyrrolidin-2-one in which both of the hydrogens at the 3 position (adjacent to the carbonyl group) are substituted by phenyl groups, and one of the hydrogens at the 4 position is substituted by a 2-(morpholin-4-yl)ethyl group. A central and respiratory stimulant with a brief duration of action, it is used (generally as the hydrochloride or the hydrochloride hydrate) as a temporary treatment of acute respiratory failure, particularly when superimposed on chronic obstructive pulmonary disease, and of postoperative respiratory depression. It has also been used for treatment of postoperative shivering. (Chemical Entities of Biological Interest Ontology, CHEBI_681848)
Link: http://www.drugbank.ca/drugs/DB00561
